Compound: Phenyl-pyridin-3-ylmethyl-amine
Species: Homo sapiens
Database: DSigDB
Evidence: PubChem bioassay activity

Targets (1):
- EHMT2 (euchromatic histone lysine methyltransferase 2): Potency 44.6684 uM
